GO term: photoreceptor outer segment membrane
Species: Danio rerio
Database: Gene Ontology annotations
Description: The membrane surrounding the outer segment of a vertebrate photoreceptor.
Identifier: GO:0042622
Parent terms: is a ciliary membrane; part of photoreceptor outer segment
Aspect: cellular component
Evidence codes: IBA biological aspect of ancestor

Genes annotated directly (2):
- gucy2d (guanylate cyclase 2D, retinal): is active in, IBA
- pde6a (phosphodiesterase 6A, cGMP-specific, rod, alpha): is active in, IBA
